Gene list: GST C 3
Species: Caenorhabditis elegans
Database: WormEnrichr library Pfam Domains 2019
Set type: genes whose proteins contain a domain or belong to a family

Genes (12):
gst-1 gst-10 gst-2 gst-3 gst-36 gst-4 gst-42 gst-5 gst-6 gst-7 gst-8 gst-9
